Organism: Homo sapiens
Source: miEAA, GO Annotations indirect mature

microRNAs (94):
hsa-let-7a-5p, hsa-let-7c-5p, hsa-miR-10b-5p, hsa-miR-1205, hsa-miR-1229-3p, hsa-miR-122b-3p, hsa-miR-124-3p, hsa-miR-128-3p, hsa-miR-1283, hsa-miR-129-5p, hsa-miR-1321, hsa-miR-142-3p, hsa-miR-155-5p, hsa-miR-16-5p, hsa-miR-186-5p, hsa-miR-18a-3p, hsa-miR-1909-3p, hsa-miR-193b-3p, hsa-miR-21-3p, hsa-miR-210-3p, hsa-miR-222-3p, hsa-miR-29a-3p, hsa-miR-3065-3p, hsa-miR-30a-5p, hsa-miR-30c-5p,
hsa-miR-3119, hsa-miR-3133, hsa-miR-3157-5p, hsa-miR-330-3p, hsa-miR-33a-5p, hsa-miR-3613-3p, hsa-miR-3620-3p, hsa-miR-383-3p, hsa-miR-3960, hsa-miR-423-5p, hsa-miR-4270, hsa-miR-4293, hsa-miR-4320, hsa-miR-4422, hsa-miR-4441, hsa-miR-4456, hsa-miR-4467, hsa-miR-452-5p, hsa-miR-4654, hsa-miR-4676-3p, hsa-miR-4693-5p, hsa-miR-4708-3p, hsa-miR-4739, hsa-miR-4756-5p, hsa-miR-4766-3p,
hsa-miR-4769-5p, hsa-miR-490-3p, hsa-miR-5003-5p, hsa-miR-504-5p, hsa-miR-5089-5p, hsa-miR-5197-3p, hsa-miR-541-3p, hsa-miR-548ac, hsa-miR-548as-3p, hsa-miR-548bb-3p, hsa-miR-548d-3p, hsa-miR-548h-3p, hsa-miR-548p, hsa-miR-548z, hsa-miR-6132, hsa-miR-615-3p, hsa-miR-637, hsa-miR-6507-3p, hsa-miR-654-5p, hsa-miR-6722-3p, hsa-miR-6751-5p, hsa-miR-6752-5p, hsa-miR-6754-5p, hsa-miR-6769a-5p, hsa-miR-6769b-5p,
hsa-miR-6803-5p, hsa-miR-6809-5p, hsa-miR-6835-3p, hsa-miR-6835-5p, hsa-miR-6836-5p, hsa-miR-6838-3p, hsa-miR-6842-5p, hsa-miR-6852-5p, hsa-miR-6871-3p, hsa-miR-7-5p, hsa-miR-7110-5p, hsa-miR-7851-3p, hsa-miR-8055, hsa-miR-8072, hsa-miR-8485, hsa-miR-892c-3p, hsa-miR-9-3p, hsa-miR-92a-2-5p, hsa-miR-99b-5p

microRNA set: microtubule anchoring (GO:0034453)
